# heart process

Organism: Danio rerio
Source: ZFIN single-gene phenotypes, by affected structure or process
Aspect: biological process
Further genes annotated only to more specific terms: 368

A circulatory system process carried out by the heart. The heart is a hollow, muscular organ, which, by contracting rhythmically, keeps up the circulation of the blood. The heart is a hollow, muscular organ, which, by contracting rhythmically, keeps up the circulation of the blood.

Genes whose perturbation gives this phenotype (3):
- abcc9 (ATP binding cassette subfamily C member 9): (process quality) abcc9<hu11838/hu11838> ZDB-PUB-181026-16; (process quality) abcc9<hu11838/+> ZDB-PUB-181026-16
- hcn4 (hyperpolarization activated cyclic nucleotide gated potassium channel 4): (rhythm quality) twu34Tg + MO1-hcn4 ZDB-PUB-170815-13
- kcnj8 (potassium inwardly rectifying channel subfamily J member 8): (process quality) kcnj8<hu11872/+> ZDB-PUB-181026-16; (process quality) kcnj8<hu11872/hu11872> ZDB-PUB-181026-16

Identifier: GO:0003015
Parent terms: is a circulatory system process
Child terms with annotated genes: heart contraction (370)
